Transcription factor: ceh-18 (Homeobox protein ceh-18;POU domain protein)
Species: Caenorhabditis elegans
Database: TFLink, small- and large-scale evidence

Targets (115):
abcf-2, acs-19, act-1, act-3, agt-2, alg-5, ant-1.1, apb-1, asb-2, atad-3, bet-2, brc-1, cct-8, ceh-38, chaf-2, chst-1, cnk-1, cox-5A, cox-6B, cpsf-1, csb-1, cyc-2.1, dad-1, dnj-28, drr-2,
ears-2, eef-1A.1, eel-1, egg-5, eif-3.B, eif-3.E, ekl-4, emb-1, fbxb-85, fib-1, ftt-2, fust-1, gcy-33, gst-27, hex-3, his-1, his-3, hsp-1, hsp-110, hsp-60, hsp-90, iff-2, ify-1, kbp-4, larp-5,
lin-35, malt-1, mdt-19, mex-1, mig-22, mob-3, mtcu-2, mtss-1, mut-15, npp-6, nrde-2, ntl-11, par-2, pde-4, pdhk-2, pinn-1, plrg-1, polh-1, ppm-2, pqn-51, prp-19, puf-9, rab-18, rab-7, rfc-4,
rpl-15, rpl-18A, rpl-22, rpl-24, rpl-3, rpl-35, rpl-37A, rpl-7A, rpn-3, rps-10, rps-15A, rps-20, rsl-24D1, rsp-8, scc-2, sec-15, sec-61.B, sec-61.G, set-16, set-21, sld-2, smp-1, sms-2, spcs-3, spd-5,
spe-48, sre-23, supr-1, swsn-3, syf-2, trap-3, tre-1, ttll-4, unc-85, vha-8, vig-1, vps-51, wve-1, wwp-1, ztf-7
